receptor signaling protein tyrosine kinase activator activity
Xenopus tropicalis, Gene Ontology annotations

Binds to and increases the activity of a receptor signaling protein tyrosine kinase.

Identifier: GO:0030298
Synonyms: receptor signalling protein tyrosine kinase activator activity
Parent terms: is a protein tyrosine kinase activator activity
Aspect: molecular function
Evidence codes: IBA biological aspect of ancestor; IEA electronic annotation

Genes annotated directly (2):
- alkal1 (ALK and LTK ligand 1): enables, IEA; IBA
- alkal2 (ALK and LTK ligand 2): enables, IEA; IBA
